Relations of Homo sapiens ATXN7L2 in curated interaction databases, through Pathway Commons

ATXN7L2 interacts with ATXN7 (BioGRID) [PMID 24981860]; ATXN7L3 (IntAct/BioGRID) [PMID 24981860, 26186194, 28514442, 33961781]; BAG3 (BioGRID) [PMID 32296183]; BANP (BioGRID) [PMID 32296183]; CBX1 (BioGRID) [PMID 32296183]; CBX3 (IntAct/BioGRID/HPRD) [PMID 16713569]; CTIF (BioGRID) [PMID 32296183]; CYSRT1 (BioGRID) [PMID 32296183]; ENY2 (BioGRID) [PMID 24981860, 35271311]; FSD2 (BioGRID) [PMID 32296183]; GOLGA6L9 (BioGRID) [PMID 32296183]; H4C1 (BioGRID) [PMID 30804502]; H4C11 (BioGRID) [PMID 30804502]; H4C12 (BioGRID) [PMID 30804502]; H4C13 (BioGRID) [PMID 30804502]; H4C14 (BioGRID) [PMID 30804502]; H4C15 (BioGRID) [PMID 30804502]; H4C16 (BioGRID) [PMID 30804502]; H4C2 (BioGRID) [PMID 30804502]; H4C3 (BioGRID) [PMID 30804502]; H4C4 (BioGRID) [PMID 30804502]; H4C5 (BioGRID) [PMID 30804502]; H4C6 (BioGRID) [PMID 30804502]; H4C8 (BioGRID) [PMID 30804502]; H4C9 (BioGRID) [PMID 30804502].
ATXN7L2 interacts with HSF2BP (BioGRID) [PMID 32296183]; HSPB8 (BioGRID) [PMID 32296183]; IKZF3 (BioGRID) [PMID 32296183]; KAT2A (BioGRID) [PMID 31753913]; KAT2B (BioGRID) [PMID 24981860, 31753913]; KCTD7 (BioGRID) [PMID 32296183]; KIF23 (BioGRID) [PMID 31586073]; KLF6 (IntAct/BioGRID) [PMID 35140242]; KRT31 (BioGRID) [PMID 32296183]; LAMB1 (IntAct/BioGRID/HPRD) [PMID 16713569]; MB21D2 (BioGRID) [PMID 32296183]; MDFI (IntAct/BioGRID/HPRD) [PMID 16713569]; MYC (IntAct/BioGRID) [PMID 35140242]; NXF1 (BioGRID) [PMID 22658674]; PACSIN3 (BioGRID) [PMID 32296183]; PHB2 (IntAct/BioGRID) [PMID 30021884]; PPP1R16A (BioGRID) [PMID 32296183]; PPP2R3A (IntAct/BioGRID/HPRD) [PMID 16713569]; PRDM6 (BioGRID) [PMID 32296183]; RBPMS (BioGRID) [PMID 32296183]; SBK3 (BioGRID) [PMID 32296183]; SF3B3 (BioGRID) [PMID 35271311]; SF3B5 (BioGRID) [PMID 35271311]; SGF29 (IntAct/BioGRID) [PMID 20850016, 24981860]; SH3RF1 (BioGRID) [PMID 32296183].
ATXN7L2 interacts with SH3RF2 (BioGRID) [PMID 32296183]; SSC4D (BioGRID) [PMID 32296183]; SUPT20H (BioGRID) [PMID 24981860]; SUPT3H (BioGRID) [PMID 24981860]; SUPT7L (BioGRID) [PMID 24981860]; TADA1 (BioGRID) [PMID 24981860]; TADA2B (BioGRID) [PMID 24981860]; TADA3 (BioGRID) [PMID 24981860]; TAF12 (BioGRID) [PMID 33961781]; TAF5L (BioGRID) [PMID 24981860]; TAF6L (BioGRID) [PMID 24981860]; TAF9 (BioGRID) [PMID 24981860]; TAF9B (BioGRID) [PMID 24981860]; TRRAP (BioGRID) [PMID 24981860, 35271311]; TSFM (IntAct/BioGRID) [PMID 28514442, 33961781]; USP22 (IntAct/BioGRID) [PMID 19615732, 24981860]; USP27X (BioGRID) [PMID 24981860]; USP51 (BioGRID) [PMID 24981860]; USP54 (BioGRID) [PMID 32296183]; ZNF526 (BioGRID) [PMID 32296183].
ATXN7L2 is in a complex with ADA (CORUM) [PMID 26468280]; ATXN7L1 (CORUM) [PMID 26468280]; ATXN7L3 (CORUM) [PMID 26468280]; KAT2A (CORUM) [PMID 26468280]; SGF29 (CORUM) [PMID 26468280]; SUPT20H (CORUM) [PMID 26468280]; SUPT3H (CORUM) [PMID 26468280]; SUPT7L (CORUM) [PMID 26468280]; TADA2B (CORUM) [PMID 26468280]; TADA3 (CORUM) [PMID 26468280]; TAF10 (CORUM) [PMID 26468280]; TAF12 (CORUM) [PMID 26468280]; TAF5L (CORUM) [PMID 26468280]; TAF6L (CORUM) [PMID 26468280]; TAF9 (CORUM) [PMID 26468280]; TAF9B (CORUM) [PMID 26468280]; TRRAP (CORUM) [PMID 26468280]; USP22 (CORUM) [PMID 26468280].